Organism: Rattus norvegicus
Source: Rat Genome Database, Mammalian Phenotype annotations

Genes whose perturbation gives this phenotype (1):
- Myc (MYC proto-oncogene, bHLH transcription factor): PMID:22629444

Phenotype: decreased mitochondrial size
reduced size of the cellular organelles responsible for energy production
Identifier: MP:0011631
Synonyms: decreased mitochondria size; reduced mitochondria size; reduced mitochondrial size; small mitochondria
Parent terms: is a abnormal mitochondrial morphology
